# BMPR1A

Organism: Homo sapiens
Source: miEAA, TransmiR Transcription factors precursor

microRNAs (7):
- hsa-mir-92a-1
- hsa-mir-21
- hsa-mir-18a
- hsa-mir-19b-1
- hsa-mir-17
- hsa-mir-19a
- hsa-mir-20a
